Pathway: Signaling events mediated by HDAC Class I
Species: Rattus norvegicus
Database: NCI-Nature Pathway Interaction Database, Enrichment Map gene sets
Note: members projected from human orthologs

Genes (50):
Pparg, Sap18, Ube2i, Mbd3, Hdac4, Ran, Smad7, Sirt3, Sirt4, Mta2, Chd4, Hdac7, Fkbp3, Hdac3, Xpo1, Gatad2a, Prkaca, Sirt1, Mxd1, Hdac8, Ncor2, Rbbp7, Tnf, Chd3, Smg5,
Smurf1, Wdr77, Sirt5, Gatad2b, Sirt6, Hdac1, Prmt5, Gata1, Btrc, Nr2c1, Rela, Tnfrsf1a, Ranbp2, Nfkb1, Mbd2, Hdac2, Crebbp, Gata2, Nfkbia, Yy1, Hdac10, Sirt2, Hdac11, Max, Stat3
